Gene set: bloc-1 complex
Species: Homo sapiens
Database: Harmonizome dataset COMPARTMENTS Curated Protein Localization Evidence Scores
Description: A protein complex required for the biogenesis of specialized organelles of the endosomal-lysosomal system, such as melanosomes and platelet dense granules. Many of the protein subunits are conserved between mouse and human; the mouse complex contains the Pallidin, Muted, Cappuccino, Dysbindin, Snapin, BLOS1, BLOS2, AND BLOS3 proteins. (Gene Ontology, GO_0031083)
Set type: cellular component
Association: protein-cellular component associations by integrating evidence from manual literature curation
Measurement: association by literature curation

Genes (9):
BLOC1S6, BLOC1S1, DTNBP1, BLOC1S5, BLOC1S3, BLOC1S2, BLOC1S4, SNAPIN, KXD1
